Phenotype: Pigmented micronodular adrenocortical disease
Species: Homo sapiens
Database: Human Phenotype Ontology gene annotations
Identifier: HP:0001580
Parent terms: is a Adrenocortical abnormality

Genes with this phenotype in their diseases (2):
- PRKAR1A (protein kinase cAMP-dependent type I regulatory subunit alpha): Carney complex, type 1 (OMIM:160980, 2/2); pigmented nodular adrenocortical disease, primary, 1 (OMIM:610489); Carney complex (ORPHA:1359, very frequent)
- PDE11A (phosphodiesterase 11A): pigmented nodular adrenocortical disease, primary, 2 (OMIM:610475, 4/4); Carney complex (ORPHA:1359, very frequent)
